Term: neurodegeneration with brain iron accumulation 2B
Species: Homo sapiens
Database: DISEASES (Jensen lab), knowledge channel; confidence from 1 to 5
Description: A neurodegeneration with brain iron accumulation that has material basis in autosomal recessive inheritance of mutation in the PLA2G6 gene on chromosome 22q13.1.
Identifier: DOID:0110736
Synonyms: atypical neuroaxonal dystrophy; NBIA2B; Neurodegeneration With Brain Iron Accumulation, PLA2G6-Related
Parent terms: is a autosomal recessive disease; is a neurodegeneration with brain iron accumulation

Genes annotated directly (1):
- PLA2G6 (phospholipase A2 group VI): confidence 5, MedlinePlus
